GNAZ (Homo sapiens): relations recorded in MSigDB transcription factor motif sets

GNAZ has its expression controlled by CEBPA; FOXA1; FOXD3; FOXJ1; FOXJ2; NR6A1; PAX6; RREB1.